Organism: Candida parapsilosis CDC317
Source: Gene Ontology annotations
Aspect: molecular function
Evidence codes: IEA electronic annotation

Genes annotated directly (1):
- BAT21 (branched-chain-amino-acid transaminase): enables, IEA

GO term: L-leucine:2-oxoglutarate transaminase activity
Catalysis of the reaction:L-leucine + 2-oxoglutarate = 4-methyl-2-oxopentanoate + L-glutamate.
Identifier: GO:0052654
Synonyms: L-leucine aminotransferase activity; L-leucine-2-oxoglutarate transaminase activity
Parent terms: is a branched-chain-amino-acid:2-oxoglutarate transaminase activity
